# cellular response to oxygen levels

Organism: Canis lupus familiaris
Source: Gene Ontology annotations
Aspect: biological process
Evidence codes: IEA electronic annotation

Any process that results in a change in state or activity of a cell (in terms of movement, secretion, enzyme production, gene expression, etc.) as a result of a stimulus reflecting the presence, absence, or concentration of oxygen.

Genes annotated directly (1):
- NDUFS2 (NADH:ubiquinone oxidoreductase core subunit S2): involved in, IEA

Further genes annotated to more specific terms (54):
- ACAA2 (acetyl-CoA acyltransferase 2)
- ADO (2-aminoethanethiol dioxygenase)
- ANGPT4 (angiopoietin 4)
- AQP1 (aquaporin 1)
- ATF2 (activating transcription factor 2)
- ATP6AP1 (ATPase H+ transporting accessory protein 1)
- ATP6V0A2 (ATPase H+ transporting V0 subunit a2)
- ATP6V0D1 (ATPase H+ transporting V0 subunit d1)
- ATP6V1A (ATPase H+ transporting V1 subunit A)
- ATP6V1G1 (ATPase H+ transporting V1 subunit G1)
- BAD (BCL2 associated agonist of cell death)
- BBC3 (BCL2 binding component 3)
- BNIP3 (BCL2 interacting protein 3)
- CAV1 (caveolin 1)
- CITED2 (Cbp/p300 interacting transactivator with Glu/Asp rich carboxy-terminal domain 2)
- COXFA4L2 (cytochrome c oxidase hypoxia associated subunit FA4L2)
- EGLN1 (egl-9 family hypoxia inducible factor 1)
- EGLN2 (egl-9 family hypoxia inducible factor 2)
- EGLN3 (egl-9 family hypoxia inducible factor 3)
- EPAS1 (endothelial PAS domain protein 1)
- FABP1 (fatty acid binding protein 1)
- FAM162A (family with sequence similarity 162 member A)
- FOXO1 (forkhead box O1)
- GATA6 (GATA binding protein 6)
- HIF1A (hypoxia inducible factor 1 subunit alpha)
- HIF3A (hypoxia inducible factor 3 subunit alpha)
- HYOU1 (hypoxia up-regulated 1)
- LMNA (lamin A/C)
- MDM4 (MDM4 regulator of p53)
- MT-III (transcription initiation factor TFIID subunit 4)
- MTOR (mechanistic target of rapamycin kinase)
- NDRG1 (N-myc downstream regulated 1)
- NFE2L2 (NFE2 like bZIP transcription factor 2)
- NGB (neuroglobin)
- NKX3-1 (NK3 homeobox 1)
- NOP53 (NOP53 ribosome biogenesis factor)
- NOTCH1 (notch receptor 1)
- OPRD1 (opioid receptor delta 1)
- P4HB (prolyl 4-hydroxylase subunit beta)
- PDK1 (pyruvate dehydrogenase kinase 1)
- PDK3 (pyruvate dehydrogenase kinase 3)
- PGK1 (phosphoglycerate kinase 1)
- PIN1 (peptidylprolyl cis/trans isomerase, NIMA-interacting 1)
- PINK1 (PTEN induced kinase 1)
- PMAIP1 (phorbol-12-myristate-13-acetate-induced protein 1)
- RGCC (regulator of cell cycle)
- SFRP1 (secreted frizzled related protein 1)
- SLC8A3 (solute carrier family 8 member A3)
- TERT (telomerase reverse transcriptase)
- TGFB1 (transforming growth factor beta 1)
- TWIST1 (twist family bHLH transcription factor 1)
- VEGFA (vascular endothelial growth factor A)
- VMA12 (vacuolar ATPase assembly factor VMA12)
- ZFP36L1 (ZFP36 ring finger protein like 1)

Identifier: GO:0071453
Parent terms: is a response to oxygen levels; is a cellular response to chemical stimulus
Child terms with annotated genes: cellular response to decreased oxygen levels (46); cellular response to increased oxygen levels (8)
